PMC7937231 F8
Homo sapiens, Enrichr library PFOCR Pathways 2023

Study: PMC7937231
Set type: genes read from a pathway figure of a published paper
Resource: https://pfocr.wikipathways.org/

Genes (11):
CBL, CLTA, CRK, DNM2, ILK, LPA, MET, PLK2, RHOA, VCL, WASL
